Phenotype: Triangular shaped middle phalanx of the 2nd finger
Species: Homo sapiens
Database: Human Phenotype Ontology gene annotations
Description: Triangular shaped middle phalanx of the 2nd finger. A triangular or so called delta shaped phalanx is a typical result after a bracket epiphysis of the affected phalanx.
Identifier: HP:0009575
Synonyms: Triangular shaped middle bone of index finger
Parent terms: is a Abnormality of the middle phalanx of the 2nd finger; is a Triangular shaped phalanges of the 2nd finger; is a Triangular shaped middle phalanges of the hand

Genes with this phenotype in their diseases (3):
- GDF5 (growth differentiation factor 5): brachydactyly type A2 (OMIM:112600); brachydactyly type C (OMIM:113100, frequent)
- BMP2 (bone morphogenetic protein 2): brachydactyly type A2 (OMIM:112600)
- BMPR1B (bone morphogenetic protein receptor type 1B): brachydactyly type A2 (OMIM:112600)
